Structure: vascular cord
Species: Danio rerio
Database: Alliance of Genome Resources curated wild-type expression
Description: The primordial vasculature that will develop into blood vessels  by the process of tubulogenesis.  The  vascular cord is composed of angioblast or vascular endothelial cells in a solid linear mass called a cord.  The cord then undergoes  tubulogenesis to form the lumen of the vessels.
Identifier: ZFA:0005077
Parent terms: is a primordial vasculature
Aspect: zebrafish anatomy

Genes expressed here (35):
- agtr2 (angiotensin II receptor, type 2): (Segmentation:14-19 somites, RNA in situ) PMID:19504456; (Segmentation:20-25 somites, RNA in situ) PMID:19504456
- aplnra (apelin receptor a): (Segmentation:20-25 somites, RNA in situ) PMID:26017639
- aplnrb (apelin receptor b): (Segmentation:20-25 somites, RNA in situ) PMID:26017639
- arap3 (ArfGAP with RhoGAP domain, ankyrin repeat and PH domain 3): (Segmentation:20-25 somites, RNA in situ) PMID:24163130
- cdh5 (cadherin 5): (Segmentation:20-25 somites, RNA in situ) PMID:33323504
- cldn5b (claudin 5b): (Segmentation:20-25 somites, RNA in situ) PMID:32493965; (Segmentation:14-19 somites, RNA in situ) PMID:28771527
- dab2 (DAB adaptor protein 2): (Segmentation:20-25 somites, RNA in situ) PMID:32493965
- etsrp (ETS1-related protein): (Segmentation:14-19 somites, RNA in situ) PMID:20086248; (Segmentation:20-25 somites, RNA in situ) PMID:31705559; 1 more
- fli1 (Fli-1 proto-oncogene, ETS transcription factor): (Segmentation:20-25 somites, RNA in situ) PMID:20593033; (Segmentation:14-19 somites, RNA in situ) PMID:11861480; 1 more
- flt4 (fms related receptor tyrosine kinase 4): (Segmentation:20-25 somites, RNA in situ) PMID:32493965
- gata2b (GATA binding protein 2b): (Segmentation:20-25 somites, RNA in situ) PMID:25758220; (Segmentation:14-19 somites, RNA in situ) PMID:25758220
- hey2 (hes related family bHLH transcription factor with YRPW motif 2): (Segmentation:20-25 somites, RNA in situ) PMID:10710309
- kank4 (KN motif and ankyrin repeat domains 4): (Segmentation:14-19 somites, RNA in situ) PMID:27292017
- kdrl (kinase insert domain receptor like): (Segmentation:20-25 somites, RNA in situ) PMID:9053314; (Segmentation:20-25 somites, RNA in situ) PMID:22132109; 2 more
- ldb2a (LIM domain binding 2a): (Segmentation:20-25 somites, RNA in situ) PMID:32493965
- lnx2b (ligand of numb-protein X 2b): (Segmentation:20-25 somites, RNA in situ) PMID:19668196
- lrrc15 (leucine rich repeat containing 15): (Segmentation:20-25 somites, RNA in situ) PMID:31852685; (Segmentation:14-19 somites, RNA in situ) PMID:31852685
- mrc1a (mannose receptor, C type 1a): (Segmentation:14-19 somites, RNA in situ) PMID:19504456
- plxnd1 (plexin D1): (Segmentation:20-25 somites, RNA in situ) PMID:15239959
- sec14l8 (SEC14-like lipid binding 8): (Segmentation:20-25 somites, RNA in situ) PMID:30962435
- selp (selectin P): (Segmentation:14-19 somites, RNA in situ) PMID:21151460
- sema3e (sema domain, immunoglobulin domain (Ig), short basic domain, secreted, (semaphorin) 3E): (Segmentation:14-19 somites, RNA in situ) PMID:19422817; (Segmentation:14-19 somites, RNA in situ) PMID:31464029
- she (Src homology 2 domain containing E): (Segmentation:20-25 somites, RNA in situ) PMID:19504456
- snx5 (sorting nexin 5): (Segmentation:26+ somites, RNA in situ) PMID:16857196; (Segmentation:20-25 somites, RNA in situ) PMID:16857196
- sox18 (SRY-box transcription factor 18): (Segmentation:14-19 somites, RNA in situ) PMID:18377889; (Segmentation:14-19 somites, RNA in situ) PMID:18032732
- sox7 (SRY-box transcription factor 7): (Segmentation:14-19 somites, RNA in situ) PMID:18377889; (Segmentation:14-19 somites, RNA in situ) PMID:18032732
- stab2 (stabilin 2): (Segmentation:20-25 somites, RNA in situ) PMID:19504456
- tal1 (T-cell acute lymphocytic leukemia 1): (Segmentation:14-19 somites, RNA in situ) PMID:18377889
- tbx20 (T-box transcription factor 20): (Segmentation:14-19 somites, RNA in situ) PMID:12397116
- tgfb1a (transforming growth factor, beta 1a): (Segmentation:20-25 somites, RNA in situ) PMID:27499523; (Segmentation:20-25 somites, RNA in situ) PMID:28087636; 1 more
- tgfb1b (transforming growth factor, beta 1b): (Segmentation:20-25 somites, RNA in situ) PMID:27499523; (Segmentation:20-25 somites, RNA in situ) PMID:28087636; 1 more
- tgfbr2b (transforming growth factor beta receptor 2b): (Segmentation:14-19 somites, RNA in situ) PMID:27499523
- tie1 (tyrosine kinase with immunoglobulin-like and EGF-like domains 1): (Segmentation:20-25 somites, RNA in situ) PMID:18388326
- tll1 (tolloid-like 1): (Segmentation:20-25 somites, RNA in situ) PMID:10375503
- yrk (Yes-related kinase): (Segmentation:14-19 somites, RNA in situ) PMID:19504456
